GO term: 7-methylguanosine cap hypermethylation
Species: Sus scrofa
Database: Gene Ontology annotations
Description: Hypermethylation of the 7-(mono)methylguanosine (m(7)G) cap structure at the 2' position of the guanosine residue to convert a mono-methylated cap to a 2,2,7-trimethylguanosine cap structure. This type of cap modification occurs on small nuclear RNAs (snRNAs) and small nucleolar RNAs (snoRNAs) and is dependent on prior guanine-N7 methylation.
Identifier: GO:0036261
Synonyms: 2,2,7-trimethylguanosine cap formation; conversion of m(7)G to m(3)G; m(7)G cap hypermethylation; TMG cap formation
Parent terms: is a RNA methylation; is a RNA capping
Aspect: biological process
Evidence codes: IBA biological aspect of ancestor; IEA electronic annotation

Genes annotated directly (1):
- TGS1 (trimethylguanosine synthase 1): involved in, IEA; IBA
